Structure: muscle cell of abdominal 7 ventral acute muscle 1
Species: Drosophila melanogaster
Database: Alliance of Genome Resources curated wild-type expression
Description: Any muscle cell (FBbt:00005074) that is part of some abdominal 7 ventral acute muscle 1 (FBbt:00058718).
Identifier: FBbt:00000914
Synonyms: A7 VA1 cell
Parent terms: is a muscle cell of A1-7 ventral acute muscle 1; is a abdominal 7 ventral acute muscle cell; part of abdominal 7 ventral acute muscle 1

Genes expressed here (2):
- htl (heartless): (embryonic stage 13, RNA in situ) PMID:8330538
- mtSSB (mitochondrial single stranded DNA-binding protein): (larval stage, protein expression) PMID:1460464
